Organism: Homo sapiens
Source: KEA3, PIPs library
Content: binding partners predicted by PIPs

Interacting proteins (7):
- H2AX (H2A.X variant histone)
- KAT5 (lysine acetyltransferase 5)
- HGS (hepatocyte growth factor-regulated tyrosine kinase substrate)
- SMARCA5 (SNF2 related chromatin remodeling ATPase 5)
- KAT2B (lysine acetyltransferase 2B)
- HIRA (histone cell cycle regulator)
- JAK2 (Janus kinase 2)

Kinase: STK11 (serine/threonine kinase 11)
